ZNF384 (Homo sapiens): relations recorded in curated interaction databases

ZNF384 interacts with AIM2 (IntAct/BioGRID) [PMID 25665578]; APEX1 (BioGRID) [PMID 34079125]; ASF1A (BioGRID) [PMID 34079125]; CCDC140 (BioGRID) [PMID 33961781]; CEBPE (IntAct/BioGRID) [PMID 20211142]; CENPA (BioGRID) [PMID 34079125]; CIC (BioGRID) [PMID 29844126]; CIT (BioGRID) [PMID 31586073]; COIL (BioGRID) [PMID 34079125]; COP1 (BioGRID) [PMID 37689310]; COX8A (BioGRID) [PMID 34079125]; CUL3 (BioGRID) [PMID 35563538]; DCAF15 (BioGRID) [PMID 31452512]; EXOC4 (BioGRID) [PMID 35831314]; GRHL1 (IntAct) [PMID 35013237]; H2BC10 (BioGRID) [PMID 34079125]; H2BC4 (BioGRID) [PMID 34079125]; H2BC6 (BioGRID) [PMID 34079125]; H2BC7 (BioGRID) [PMID 34079125]; H2BC8 (BioGRID) [PMID 34079125]; H3-3A (BioGRID) [PMID 36089195]; H3-3B (BioGRID) [PMID 36089195]; H3C1 (BioGRID) [PMID 36089195]; H3C10 (BioGRID) [PMID 36089195]; H3C11 (BioGRID) [PMID 36089195].
ZNF384 interacts with H3C12 (BioGRID) [PMID 36089195]; H3C2 (BioGRID) [PMID 36089195]; H3C3 (BioGRID) [PMID 36089195]; H3C4 (BioGRID) [PMID 36089195]; H3C6 (BioGRID) [PMID 36089195]; H3C7 (BioGRID) [PMID 36089195]; H3C8 (BioGRID) [PMID 36089195]; HDGFL3 (BioGRID) [PMID 35831314]; HOXC9 (IntAct/BioGRID) [PMID 20211142]; HSPA1A (BioGRID) [PMID 32687490]; HSPA1B (BioGRID) [PMID 32687490]; HSPA7 (BioGRID) [PMID 32687490]; KIF20A (BioGRID) [PMID 31586073]; LIN28A (BioGRID) [PMID 33961781]; LMNA (BioGRID) [PMID 34079125]; LONRF2 (BioGRID) [PMID 35831314]; MBD1 (IntAct/BioGRID) [PMID 21653829]; MED9 (BioGRID) [PMID 35271311]; MKI67 (IntAct/BioGRID) [PMID 26949251]; MYC (BioGRID) [PMID 29467282, 35013218]; MYCN (BioGRID) [PMID 35013218]; NAA40 (BioGRID) [PMID 33916271]; NFATC2 (BioGRID) [PMID 27637333]; NIFK (BioGRID) [PMID 34079125]; NKX2-1 (BioGRID) [PMID 28192407].
ZNF384 interacts with NUP50 (BioGRID) [PMID 34079125]; OPTN (IntAct/BioGRID) [PMID 21903422]; PARP1 (BioGRID) [PMID 34079125, 35013556]; PCBP1 (HPRD) [PMID 16510139]; POLR1G (BioGRID) [PMID 34079125]; POU6F2 (BioGRID) [PMID 32296183]; PRKN (BioGRID) [PMID 35509820]; PYHIN1 (IntAct/BioGRID) [PMID 25665578]; RBPJ (BioGRID) [PMID 36129980]; RNF4 (BioGRID) [PMID 29180619]; RPL19 (BioGRID) [PMID 33961781]; RPS10 (BioGRID) [PMID 33961781]; RPS9 (BioGRID) [PMID 33961781]; SNRNP40 (BioGRID) [PMID 37689310]; SOX2 (IntAct/BioGRID) [PMID 23667531, 28794006]; SQSTM1 (BioGRID) [PMID 30581152]; SSRP1 (BioGRID) [PMID 35271311]; TAF15 (HPRD) [PMID 12359745]; TDG (BioGRID) [PMID 35831314]; TOP3B (BioGRID) [PMID 35748872]; TP53 (BioGRID) [PMID 32807901]; TRIM27 (BioGRID) [PMID 27107012]; TRIP6 (IntAct/BioGRID) [PMID 26186194, 28514442, 33961781]; TUBA3C (IntAct/BioGRID) [PMID 26186194, 28514442, 33961781]; TUBA3D (IntAct) [PMID 28514442].
ZNF384 interacts with UBE2K (BioGRID) [PMID 27107012]; VIM (HPRD) [PMID 16510139]; WDR5 (BioGRID) [PMID 33022573]; ZNF330 (BioGRID) [PMID 34079125]; ZYX (HPRD) [PMID 16510139].